alanyl aminopeptidase activity
Pseudomonas aeruginosa PAO1, Gene Ontology annotations

Catalysis of the release of an N-terminal amino acid, preferentially alanine, from a wide range of peptides, amides and arylamides.

Identifier: GO:0016285
Synonyms: cytosol alanyl aminopeptidase activity
Parent terms: is a aminopeptidase activity
Aspect: molecular function
Evidence codes: IEA electronic annotation

Genes annotated directly (1):
- pepN (aminopeptidase): enables, IEA
